Organism: Homo sapiens
Source: Enrichr library BioPlex 2017
Set type: proteins that physically interact with the named protein or belong to its complex
Resource: http://bioplex.hms.harvard.edu/

Genes (11):
- PCM1 (pericentriolar material 1)
- LRRC58 (leucine rich repeat containing 58)
- MTFR1 (mitochondrial fission regulator 1)
- PIK3R4 (phosphoinositide-3-kinase regulatory subunit 4)
- PDLIM5 (PDZ and LIM domain 5)
- BECN1 (beclin 1)
- RAD50 (RAD50 double strand break repair protein)
- NRBF2 (nuclear receptor binding factor 2)
- CETN2 (centrin 2)
- PIK3C3 (phosphatidylinositol 3-kinase catalytic subunit type 3)
- MAP4K4 (mitogen-activated protein kinase kinase kinase kinase 4)

Set: ATG14
